telmisartan pharmacodynamics pathway
Homo sapiens, Rat Genome Database Pathway Ontology annotations

The pathway of telmisartan-target interaction and of the biochemical or physiological responses to drug. The drug is an antagonist of the angiotensin II receptor type 1. Genetic variations can cause differences in the response of the organism to the drug.

Identifier: PW:0001798
Parent terms: is a telmisartan drug pathway
Evidence codes: EXP inferred from experiment

Genes annotated directly: EXP from SMPDB (4):
AGT, REN, AGTR1, ACE
